ZNF763 (zinc finger protein 763)
Homo sapiens, ChEA3 tissue library, liver

Content: genes co-expressed with the factor in samples of this tissue

Co-expressed genes (300):
CDH12P4, CDH12P1, CDH12P3, RP11-974F13, OPN5, CCNI2, RP11-681H10.1, RP11-578F21.1, OR51A4, OR5B3, RP11-273P3.1, TPRX1, RP11-21I4.2, RP4-798A17.5, RP11-154P18.2, LLPHP1, MARK2P5, RP11-393N4.1, TLR6, RP4-680D5.4, RP4-668E10.3, CRIP1P2, RP11-340M11.1, AC018880.1, TRAJ34,
OR6Q1, RP11-974F13.1, MARK2P15, RP11-386B1.1, RPS18P13, NANOGNBP1, CRYGS, UNC45B, NRBF2P3, EEF1B2P8, LINC02694, OR13C5, KRTAP10-6, DPRXP7, SPO11, RPS10P21, OSTCP4, NUP58P1, PRL, H3P26, RPS15AP3, RP11-128A6.3, RPEP3, MTND4LP26, PGAM1P13,
RP11-361A21.3, RPS3AP30, RP3-340B19.2, FRG2MP, GRXCR2, OR4C10P, OR10K2, OR4A40P, TRBV7-1, GS1-466O4.3, C10orf120, RP11-192B18.1, OR4K3, CTD-2062O1.1, OR4C45, AC062016.3, RP11-183K14.1, RP11-40H19.1, OR4A50P, RP11-305A4.5, TRBV22-1, MAGEA7P, SPATA31D4, PHKG1P4, CLPTM1LP1,
PRAMEF30P, RP11-35D5.4, SQSTM1P1, RP5-884C9.3, RFC5P1, OR52R1, OR5H3P, KRT32, RP11-631M6.2, LL22NC03-23C6.12, RP11-252C24.2, RP11-686D22.2, BNIP3P22, NDUFS5P3, RP1-8B22.2, SPATA31D3, KRTAP19-4, RP11-780M14.1, CTC-499B15.1, ZNF211, RP11-90P16.2, CYCSP44, HNRNPA1P1, RPL7P54, CST9LP1,
NDUFA12P1, VN1R17P, RP11-617O8.1, RP3-391O22.1, RANP5, RP11-15J23.1, PIGPP3, RP11-398A8.1, DPPA5P2, TRAV16, ENSAP3, OR4C48P, RP11-781E19.1, RP11-329N22.2, C4orf33, ELOCP3, ELOCP32, SNRPCP2, ZNF736P1Y, AC145141.1, APOOP5, OR52P2P, AC092638.2, CTD-2325K12.1, RP11-403N16.5,
NXT1P1, RP1-199H16.6, OR2A25, UQCRC2P1, OR10G7, TRAV24, RP11-580J4.1, ATF1P1, RP11-68L18.2, MAGEB3, RP11-742D12.1, AC005300.5, PGBDF, ARL2BPP6, IGKV1D-43, OR10G8, LL22NC03-24A12.8, OR5J1P, SETP8, CDC14C, ZC3H8, CTC-523E23.10, COX6CP11, GOLGA8J, ACTR3P3,
HMGB1P28, AHCYP4, DUX4L51, AC011406.2, LYLDT1, RP11-69M1.3, EIF4A1P8, SSX14P, TEDDM2P, RP11-521P1.1, TOMM22P6, ATP5F1AP4, GCNT2P1, AC018634.9, CTB-60E11.11, LEUTX, OR10G3, LCN1P1, KRT18P56, RP11-19N8.6, TRBV14, RNASE8, LENEP, OR2L1P, RP1-21P18.1,
CTD-2324A24.2, OR5H8, GLYATL2, RP11-138H8.4, AC104698.2, SMARCE1P2, ENAM, KYNUP2, MRPS16P2, ARF4P1, AC008984.6, RP1-197J16.1, RP3-382I10.2, CTAGE1, HMGB1P19, AC007394.3, SUMO2P13, TMA16P1, RPSAP7, CTD-2593A12.3, TOPAZ1, H2BW1, CTC-359D24.3, RP11-46I8.4, LIMS3,
RP11-342L8.2, CLEC4C, LAT, AC005740.4, RP11-421K23.1, OR5M8, CT45A7, RP11-736I10.2, TMPRSS11BNL, OR13C2, RPS3AP12, RP11-47F1.1, LARP7P4, IFNWP5, RP11-59H1.1, EXOG, DAMA-236L13.19, ZNF519P1, OR2L13, ZBTB14, FCGR2C, AC000077.2, RP11-507D14.4, RP11-432M8.18, RP11-2L13.1,
RPL31P47, GUSBP10, SIGLECL1, HMGN1P16, RNFT1P3, OGFOD1P1, HERC2P11, GCNA, RP11-216P16.7, CMTM2, CTA-253N17.1, OTOGL, SBSPON, AC006499.2, TMEM185A, RP11-1079J22.1, OR52H1, RP11-227D13.2, TRBV7-4, PADI4, RP11-345I18.4, NANOGNBP3, BPIFC, ZMYM6, RP11-83M16.1,
RP11-131J4.12, Z95114.7, RP11-956A19.1, PA2G4P4, GAPDHP15, HMGN1P20, HIGD2B, RP11-160H12.3, ZGLP1, RPL23AP88, KRTAP19-3, CLEC9A, CLUHP4, GFAP, SLC10A7, RP11-690C23.5, AC007064.29, RPSAP47, ANKRD30BP1, PKMP1, LY6G6D, CAPN11, TRAV20, GOLGA2P3Y, RPL17P40,
RP5-903E17.2, XXBAC-BCX105D18.9, AC013267.1, PPIL1P1, RP3-401D24.1, RP6-186E3.1, RP11-324H7.1, TARS3, FAM114A2, KLHL10, RP11-19N8.2, WASF4P, SNX29P1, RP11-190A12.7, ACCSL, SECISBP2, MTFR1L, TMEM91, SNRPCP6, FXYD7, OST4, RP11-366L18.1, CLEC4A, CRIP1P3, TUBB4BP5
